Organism: Homo sapiens
Source: miEAA, GO Annotations indirect mature

microRNAs (102):
hsa-miR-548ar-5p, hsa-miR-1233-5p, hsa-miR-7156-5p, hsa-miR-941, hsa-miR-4692, hsa-miR-6739-3p, hsa-miR-520h, hsa-miR-548h-5p, hsa-miR-22-5p, hsa-miR-6884-3p, hsa-miR-218-5p, hsa-miR-548l, hsa-miR-6779-5p, hsa-miR-651-3p, hsa-miR-449c-5p, hsa-miR-548av-5p, hsa-miR-4690-3p, hsa-miR-548au-5p, hsa-miR-548ap-5p, hsa-miR-548j-5p, hsa-miR-2909, hsa-miR-484, hsa-miR-4742-5p, hsa-miR-548w, hsa-miR-221-3p,
hsa-miR-548aq-5p, hsa-miR-520g-3p, hsa-miR-324-3p, hsa-miR-548k, hsa-miR-4269, hsa-miR-545-3p, hsa-miR-548y, hsa-miR-101-5p, hsa-miR-6785-5p, hsa-miR-505-3p, hsa-miR-30b-3p, hsa-miR-4721, hsa-miR-3689a-3p, hsa-miR-34b-5p, hsa-miR-5088-5p, hsa-miR-378j, hsa-miR-7153-3p, hsa-miR-671-5p, hsa-miR-128-3p, hsa-miR-3158-3p, hsa-miR-4677-5p, hsa-miR-548a-5p, hsa-miR-6839-5p, hsa-miR-4446-3p, hsa-miR-548d-5p,
hsa-miR-6883-5p, hsa-miR-4514, hsa-miR-548b-5p, hsa-miR-5685, hsa-miR-3689b-3p, hsa-miR-615-3p, hsa-miR-2682-5p, hsa-miR-548ab, hsa-miR-1273h-5p, hsa-miR-1296-5p, hsa-miR-892c-5p, hsa-miR-559, hsa-miR-2116-5p, hsa-miR-149-3p, hsa-miR-548c-5p, hsa-miR-4728-5p, hsa-miR-548as-5p, hsa-miR-193b-3p, hsa-miR-4445-5p, hsa-miR-6715b-5p, hsa-miR-196a-3p, hsa-miR-6778-5p, hsa-miR-7106-5p, hsa-miR-3692-3p, hsa-miR-548ae-5p,
hsa-miR-877-3p, hsa-miR-6780a-5p, hsa-miR-4273, hsa-miR-6779-3p, hsa-miR-548ak, hsa-miR-506-5p, hsa-miR-6799-5p, hsa-miR-545-5p, hsa-miR-548ad-5p, hsa-miR-3120-3p, hsa-miR-548ay-5p, hsa-miR-548am-5p, hsa-miR-124-3p, hsa-miR-326, hsa-miR-8054, hsa-miR-4308, hsa-miR-100-5p, hsa-miR-140-3p, hsa-miR-4796-3p, hsa-miR-548bb-5p, hsa-miR-766-3p, hsa-miR-423-3p, hsa-miR-6875-3p, hsa-miR-548i, hsa-miR-181b-5p,
hsa-miR-548o-5p, hsa-miR-3689c

microRNA set: positive regulation of lymphocyte differentiation (GO:0045621)
